Organism: Homo sapiens
Source: Harmonizome dataset GO Cellular Component Annotations 2025
Set type: cellular component
Association: gene-cellular component associations from curated gene annotations
Measurement: association by literature curation

Genes (91):
GINS4, MCRS1, MCM3, SPIDR, GINS2, TTR, UCHL5, CHD1, TERF2IP, ANP32E, NOL6, RAD51, SETX, EXOSC9, GINS1, HNRNPU, YY1, CHMP1A, SMARCE1, JUN, INO80D, MACROH2A2, IHO1, RAB33B, RUVBL2,
SMCHD1, LRPPRC, TUBG1, SRCAP, PINX1, NCAPD2, MCM4, H2AZ1, MCM6, BAZ1A, INO80E, INO80C, SMC1A, NIFK, SHOC1, MCM5, ACTR8, EP400, KAT5, CFDP1, CHEK1, MCM7, ING3, RAD50, BRD4,
TOP2A, DMAP1, PBRM1, NCAPH2, RGS12, BRD8, GINS3, RRS1, TFPT, NFRKB, P3H4, SMC4, NCAPG2, ACTR6, FIGNL1, BLM, CDC45, TRRAP, PSMC3IP, LRIF1, INO80B, SPO11, ACTL6A, HMGA2, RCC1,
TOP1, YY1AP1, NCAPG, SUV39H1, ZNHIT1, KCNN4, HDAC8, NCAPH, BIRC5, INO80, RUVBL1, KIFAP3, HID1, ACTR5, MACROH2A1, NCAPD3

Gene set: nuclear chromosome
A chromosome found in the nucleus of a eukaryotic cell. (Gene Ontology, GO_0000228)
Link: http://amigo.geneontology.org/amigo/term/GO:0000228
